Organism: Homo sapiens
Source: GenCC gene-disease validity submissions

Genes (1):
- NR2E3 (nuclear receptor subfamily 2 group E member 3): supportive (autosomal recessive, Orphanet) PMID:10655056; strong (autosomal dominant, PanelApp Australia) PMID:19718767 PMID:20301590; strong (autosomal recessive, PanelApp Australia) PMID:19718767 PMID:20301590

Disease: Goldmann-Favre syndrome
Identifier: MONDO:0100289
